Organism: Homo sapiens
Source: Gene Ontology annotations
Aspect: cellular component
Evidence codes: IBA biological aspect of ancestor; IDA direct assay; IEA electronic annotation; ISS sequence or structural similarity

Genes annotated directly (2):
- CTNNA3 (catenin alpha 3): is active in, IBA | located in, IDA PMID:11590244; IEA
- NRAP (nebulin related anchoring protein): located in, ISS; IEA

Genes annotated directly: located in, IEA (7):
ACTN1, CDH2, CTNNB1, DES, DSP, GJA1, SPTAN1

GO term: fascia adherens
A cell-cell junction that contains the transmembrane protein N-cadherin, which interacts with identical molecules from neighbouring cells to form a tight mechanical intercellular link; forms a large portion of the intercalated disc, the structure at which myofibrils terminate in cardiomyocytes.
Identifier: GO:0005916
Parent terms: is a cell-cell junction; part of intercalated disc
